NONMMUG034010
Mus musculus, miEAA, NPInter precursor

microRNAs (3):
- mmu-mir-214
- mmu-mir-150
- mmu-mir-302a
